Set: TG(24:1(15Z)/22:4(7Z,10Z,13Z,16Z)/18:3(9Z,12Z,15Z))
Species: Homo sapiens
Database: Harmonizome dataset HMDB Metabolites of Enzymes
Link: http://www.hmdb.ca/metabolites/HMDB52262
Set type: metabolite
Association: protein-metabolite associations by manual literature curation
Measurement: association by literature curation

Genes (34):
PNLIP, LIPE, APOC3, PNLIPRP1, APOA4, MOGAT2, PNPLA3, APOA5, LIPG, APOB, CPT2, LPL, DGAT1, CPT1B, PNLIPRP2, CEL, APOE, CETP, CD36, MOGAT3, LIPA, SLC27A1, DGAT2, APOA1, LIPF,
MGLL, PNPLA4, PLB1, MOGAT1, CPT1A, CES1, LIPC, MTTP, P4HB
